# cimetidine pharmacokinetics pathway

Organism: Rattus norvegicus
Source: Rat Genome Database Pathway Ontology annotations
Evidence codes: ISO sequence orthology

The pathway of processing - absorption, distribution, metabolism or elimination - of cimetidine. Genetic variations can cause differences in the response of the organism to the drug.

Genes annotated directly (1):
- Hrh2 (histamine receptor H 2): ISO from SMPDB

Identifier: PW:0002111
Parent terms: is a cimetidine drug pathway
